# ZNF233 (zinc finger protein 233)

Organism: Homo sapiens
Source: ChEA3 tissue library, osteoblast
Content: genes co-expressed with the factor in samples of this tissue

Co-expressed genes (300):
C4BPB ABO ZNF385C FGF13 ZNF670-ZNF695 RP11-452D2.2 AC008072.1 AKR1B15 ZNF546 ADH4 TAC4 GALR1 NDUFB9P1 ZNF429 CTCFL RP11-455G16.1 ACSM2A EYS RP11-124L9.2 ANKRD36BP2 IGFL4 FBXO15 ZNF471 ZNF483 INSL6
CCL16 RP11-346C16.6 PDE6A STK33 HMGN1P12 ERVW-1 HTN1 RDH16 NPAP1 DIPK2B APOL4 YBX1P7 RP11-1023L17.2 CAPS2 TCEANC GUSBP2 EFCAB12 TMC2 FAM186A ANXA13 FAM47E GADL1 RP11-719K4.7 CFAP69 ZBP1
SULT1C5P RP11-526A4.1 TOGARAM2 ASB4 DNM1P51 CCDC125 FCRL5 GOLGA2P5 POTEC CCDC30 UNC80 ZNF527 TMPRSS4 ZNF382 TMEM236 CD6 DNAJC19P6 FER1L5 RPAP2 IQCF3 ALOX12P2 CCDC122 COX5BP3 KIAA2012 CSMD3
KCNV1 FTO PLIN5 PLEKHD1 AL023806.1 EFCAB3 C10orf53 ACOXL ASPA LILRB4 SMAD2 ATP9B RP1-76C18.1 ITK ZNF445 FAM228B NMNAT1 RP3-449O17.1 RP11-749H20.3 STK31 ZNF766 ZNF383 RP11-188P8.3 NOPCHAP1 KLRD1
SLC28A2 PATE4 MRPS17P1 ZNF19 SERPINA10 INMT KCNE1 MYORG SLC25A39P1 RORC HELB MYLK3 INTU LRRC57 OR7D2 ARHGAP15 ZNF571 FRK HTRA4 GTF2IP7 NCMAP PCDHA4 C12orf76 ATP10B RP11-386I23.1
ZNF26 ADGRF1 RP5-1063M23.3 IGSF6 ZNF611 ONECUT3 GRHL2 MYH7B ADAM32 LRRC74B ATXN3 ZNF200 OLA1P3 ANKLE1 PIK3C2G TBC1D32 CCDC169 SPATA6L DCDC1 MGAT4C CTD-2554C21.2 CTD-2311M21.2 ZDHHC15 PPP5D1P CFAP221
HLA-DQA1 AC109344.1 ZNF891 B4GALNT2 ADGRD2 ZNF345 FYB2 TPH2 SFT2D2 MRLN RGR CYB5R5 SEC14L6 FAM227B AL596220.1 RP4-682E18.1 TRAPPC3L CTD-2110K23.1 ZNF713 ODAD1 LINC02898 PRDM7 CIAO2AP1 RP11-484L7.1 REL
ETFBKMT WHAMMP3 UTS2B HCAR1 OTUD4P1 RP11-467I20.4 MEGF11 ZNF431 MPV17L ZBTB3 ZNF554 CYP3A5 ACSM3 OPRD1 ADGRE2 SLFN12L AGO3 AC084290.2 ALDH8A1 NATP SACK1F ZNF568 RP11-492M19.3 ZNF765 SYCP1
TMEM213 SEC14L5 GULOP RP11-234P3.4 CLN5 CFAP107 RP11-169L17.3 RP11-823P9.3 USP8 ZNF562 NRSN1 HMGB1P23 MTRFR RP11-307A17.2 RBPMSLP GTF2IRD2 SLC22A25 CHP2 ALG11 NLRC3 MYO15A MIPOL1 HTN3 SLC6A20 ZNF660
SLC44A3-AS1 DELEC1 ZNF675 WDPCP PCBD2 SPN RGSL1 ZNF430 AC011242.5 PTPN7 SLC6A2 LYPD5 KCNB1 ABCB5 ZKSCAN3 ZNF70 UBE2Q2P2 ABCC6 FAM135B RP11-221H10.1 TEX9 RP5-994D16.11 EPPIN ESCO1 HMGB3P18
RP11-74M13.4 SYT17 OPHN1 NWD1 PDE12 MUC5B RP11-536C10.3 ANKRD20A19P KIR3DX1 HNRNPA1P54 SLC60A2 MTO1 SLC24A2 KRT18P1 AGBL1 FAM227A ATP5MGL TTYH1 RP11-9J18.1 ZNF396 RP11-98J23.1 TMEM212 USP33 IGKV1-33 RP11-116O11.2
RP11-124D2.7 LAX1 PLA2G10 RBFOX3 MCF2L2 CSPG4P12 ODF2L KATNAL2 RP11-226E21.4 CFTR NCKAP1L KIF6 IGHA2 SLC35E3 MTARC1 F2RL3 NXNL2 SLC1A6 RP11-384L8.2 ZBTB25 ECT2L RP11-646I6.3 RP11-111M22.2 NOS1 STMND1
